Organism: Homo sapiens
Source: DrugCentral

Targets (31):
- ABL1 (ABL proto-oncogene 1, non-receptor tyrosine kinase): pIC50 5.64; kinase
- ALK (ALK receptor tyrosine kinase): pIC50 5.51; kinase
- BMX (BMX non-receptor tyrosine kinase): pIC50 5.47; kinase
- BRAF (B-Raf proto-oncogene, serine/threonine kinase): pIC50 5.38; kinase
- EPHB1 (EPH receptor B1): pIC50 5.52; kinase
- FGFR1 (fibroblast growth factor receptor 1): inhibitor; mechanism of action; p 8.99; kinase
- FGFR2 (fibroblast growth factor receptor 2): inhibitor; p 9; kinase
- FGFR3 (fibroblast growth factor receptor 3): inhibitor; p 8.7; kinase
- FGFR4 (fibroblast growth factor receptor 4): inhibitor; p 7.21; kinase
- FLT1 (fms related receptor tyrosine kinase 1): pIC50 5.82; kinase
- FLT3 (fms related receptor tyrosine kinase 3): pIC50 5.49; kinase
- FLT4 (fms related receptor tyrosine kinase 4): pIC50 5.68; kinase
- FYN (FYN proto-oncogene, Src family tyrosine kinase): pIC50 5.72; kinase
- INSR (insulin receptor): pIC50 5.47; kinase
- JAK2 (Janus kinase 2): pIC50 5.54; kinase
- KDR (kinase insert domain receptor): inhibitor; pIC50 6.74; kinase
- KIT (KIT proto-oncogene, receptor tyrosine kinase): pIC50 6.12; kinase
- LCK (LCK proto-oncogene, Src family tyrosine kinase): pIC50 5.6; kinase
- LYN (LYN proto-oncogene, Src family tyrosine kinase): pIC50 6.52; kinase
- MET (MET proto-oncogene, receptor tyrosine kinase): pIC50 5.52; kinase
- MST1R (macrophage stimulating 1 receptor): pIC50 5.54; kinase
- NTRK2 (neurotrophic receptor tyrosine kinase 2): pIC50 5.5; kinase
- PDGFRA (platelet derived growth factor receptor alpha): pIC50 5.57; kinase
- RET (ret proto-oncogene): pIC50 5.47; kinase
- ROS1 (ROS proto-oncogene 1, receptor tyrosine kinase): pIC50 5.49; kinase
- SMO (smoothened, frizzled class receptor): pKi 7.33; gpcr
- SRC (SRC proto-oncogene, non-receptor tyrosine kinase): pIC50 5.53; kinase
- SYK (spleen associated tyrosine kinase): pIC50 5.27; kinase
- TEK (TEK receptor tyrosine kinase): pIC50 5.69; kinase
- TYK2 (tyrosine kinase 2): pIC50 5.48; kinase
- YES1 (YES proto-oncogene 1, Src family tyrosine kinase): pIC50 5.96; kinase

Compound: infigratinib
